GO term: basement membrane
Species: Gallus gallus
Database: Gene Ontology annotations
Description: A collagen-containing extracellular matrix consisting of a thin layer of dense material found in various animal tissues interposed between the cells and the adjacent connective tissue. It consists of the basal lamina plus an associated layer of reticulin fibers.
Identifier: GO:0005604
Parent terms: is a extracellular matrix
Child terms with annotated genes: solid phase of basement membrane (21); gel phase of basement membrane (2)
Aspect: cellular component
Evidence codes: IBA biological aspect of ancestor; IDA direct assay; IEA electronic annotation; IMP mutant phenotype; ISS sequence or structural similarity

Genes annotated directly (10):
- AGRN (agrin): located in, IDA (part of retina; part of blood vessel; part of Schwann cell) PMID:9184982; IMP (part of retina; part of blood vessel; part of Schwann cell) PMID:9184982; IEA; ISS | is active in, IBA
- CASK (calcium/calmodulin dependent serine protein kinase): part of, IEA
- CD151 (CD151 molecule): part of, IEA
- COL6A1 (collagen type VI alpha 1 chain): is active in, IEA; IBA
- FN1 (fibronectin 1): located in, IDA (part of somite) PMID:3553211; IDA (part of endodermal cell) PMID:3956867; IDA (part of neural tube; part of notochord; part of neural crest) PMID:6998561; IDA (part of epiblast (generic); part of ventral trunk; part of dorsal trunk) PMID:7014292; 1 more
- LAMB1 (laminin subunit beta 1): located in, IEA; ISS
- LOXL2 (lysyl oxidase like 2): located in, IEA; ISS
- MMP2 (matrix metallopeptidase 2): located in, IDA (part of ectoderm; part of neural fold; part of notochord; part of endoderm; part of cardiogenic splanchnic mesoderm) PMID:10820319
- P3H2 (prolyl 3-hydroxylase 2): located in, IEA; ISS
- PRNP (prion protein): located in, IDA (part of obsolete neuromuscular junction; part of latissimus dorsi muscle) PMID:7559763

Genes annotated directly: located in, IEA (49):
A0A8V0ZAN4, A0A8V1AKH8, ACAN, ADAMTS1, ANXA2, COL17A1, COL18A1, COL28A1, COL4A1, COL4A2, COL4A3, COL4A4, COL4A5, COL4A6, COL5A1, COL8A1, DLG1, EFNA5, EGFL6, ENTPD2, FBN1, FREM1, FREM2, HMCN1, HSPG2,
ITGA6, LAMB2, LAMB3, LAMB4, LOC101748153, LOC121107687, LOC424167, MDK, MMRN2, NID1, NTN1, NTN4, PAPLN, PXDN, Q01636, RELL2, SPARC, THBS2, TIMP3, TINAG, TNC, USH2A, VWA1, VWC2

Genes annotated directly: is active in, IBA | located in, IEA (13):
LAMC1 LAMA2 SMOC2 DAG1 LAMA4 LAMA1 NID2 LAMA5 EGFLAM LAMA3 LAMC2 LAMC3 VWA2

Genes annotated directly: is active in, IBA (8):
A0A8V0ZQJ6, CCDC80, COL16A1, COL1A4, COL22A1, COL9A3, NTN3, SMOC1

Further genes annotated to more specific terms (4):
COL19A1 CRELD1 NELL1 NTN4L
